SMARCA4 (Homo sapiens): relations recorded in curated interaction databases

SMARCA4 interacts with ACTA1 (BioGRID/HPRD) [PMID 11780067, 29374058]; ACTB (IntAct/BioGRID/HPRD) [PMID 9845365, 11078522, 15985610, 21300803, 22573825, 35271311 and 1 more]; ACTC1 (BioGRID) [PMID 22573825, 30890647]; ACTG1 (BioGRID) [PMID 35271311, 35831314]; ACTL6A (IntAct/BioGRID/HPRD) [PMID 8895581, 9845365, 11078522, 11734557, 11780067, 12837248 and 12 more]; ACTR3 (BioGRID) [PMID 34079125]; ADARB1 (BioGRID) [PMID 32433965]; ADD1 (BioGRID) [PMID 17074803]; ADIPOQ (BIND) [PMID 15035981, 15616580]; ADNP (BioGRID) [PMID 17878164]; AFG1L (BIND) [PMID 15780937]; AHR (BioGRID/HPRD) [PMID 11805098]; AKAP12 (BIND) [PMID 15780937]; ALDH8A1 (BIND) [PMID 15780937]; ALK (IntAct) [PMID 14968112]; ANGPTL4 (BioGRID) [PMID 22573825]; APEX1 (BioGRID) [PMID 28986522, 34079125]; AR (BioGRID) [PMID 14966121, 18487222, 19762545, 28611094, 33640491, 34585037]; ARC (HPRD) [PMID 11780067]; ARHGEF19 (BIND) [PMID 15780937]; ARID1A (IntAct/DIP/BioGRID/HPRD) [PMID 8895581, 9584200, 9845365, 11780067, 11988099, 12200431 and 23 more]; ARID1B (BIND/IntAct/BioGRID) [PMID 11988099, 12200431, 15170388, 20086098, 21118156, 22939629 and 7 more]; ARID2 (IntAct/DIP/BioGRID/HPRD) [PMID 15985610, 20130577, 22140357, 24981860, 29374058, 30962207 and 3 more]; ARID4B (BioGRID) [PMID 35831314]; ARIH2 (BioGRID) [PMID 31253590].
SMARCA4 interacts with ARPC4 (BIND) [PMID 15035981, 15616580]; ASF1A (BioGRID) [PMID 23602572]; ATF1 (BioGRID) [PMID 29884807, 30962207]; ATF3 (BioGRID) [PMID 14673171, 21300803]; ATF4 (IntAct) [PMID 20111005]; ATL2 (IntAct/BioGRID) [PMID 26496610]; ATM (BioGRID) [PMID 24413084]; ATP1B1 (BIND) [PMID 15780937]; ATXN10 (BioGRID) [PMID 35271311]; AURKA (BioGRID) [PMID 32989298]; BAIAP2 (HPRD) [PMID 14676191]; BARD1 (HPRD) [PMID 12154023]; BAZ1B (BioGRID/HPRD) [PMID 12837248, 22939629, 35831314]; BCL11B (BioGRID) [PMID 29374058]; BCL6 (BioGRID) [PMID 16147992]; BCL7A (IntAct/BioGRID) [PMID 20460684, 24981860, 26344197, 28514442, 29374058, 31043422 and 2 more]; BCL7B (BioGRID) [PMID 24981860, 26344197, 29374058, 31043422, 35271311]; BCL7C (IntAct/BioGRID) [PMID 18809673, 24981860, 26344197, 28514442, 31043422, 33961781]; BGLAP (BIND) [PMID 15780937]; BICRA (BioGRID) [PMID 24981860, 29374058, 35271311]; BICRAL (BioGRID) [PMID 29374058]; BIRC3 (BioGRID) [PMID 30948266]; BMI1 (BioGRID) [PMID 24457600]; BPIFB4 (BIND) [PMID 15616580]; BPTF (BioGRID) [PMID 35831314].
SMARCA4 interacts with BRCA1 (BIND/BioGRID/HPRD) [PMID 10943845, 12154023, 15034933, 23438604, 26831064]; BRD2 (BIND/BioGRID) [PMID 15780937, 30554943, 31753913]; BRD3 (BioGRID) [PMID 30554943]; BRD4 (BioGRID) [PMID 21555454, 30554943, 31239290, 32416067, 33567268]; BRD7 (DIP/BioGRID) [PMID 18809673, 20130577, 24981860, 30940648, 31043422, 35271311 and 1 more]; BRD9 (BioGRID) [PMID 24981860, 29374058, 31043422, 31753913, 35271311]; BRDT (BioGRID) [PMID 30554943]; BRINP2 (BIND) [PMID 15780937]; BRWD1 (BioGRID/HPRD) [PMID 12889071]; BYSL (BioGRID) [PMID 26344197]; C1orf35 (BIND) [PMID 15780937]; C20orf141 (BIND) [PMID 15616580]; CABIN1 (BioGRID) [PMID 23602572]; CACNB3 (BIND) [PMID 15616580]; CAD (BioGRID) [PMID 22939629]; CAGE1 (BIND) [PMID 15780937]; CALM1 (DIP) [PMID 19164553]; CALM2 (DIP) [PMID 19164553]; CALM3 (DIP) [PMID 19164553]; CAND1 (IntAct/BioGRID) [PMID 21145461]; CARM1 (BioGRID) [PMID 14729568, 35831314]; CAT (IntAct/BioGRID) [PMID 26496610, 29568061]; CBX1 (IntAct/BioGRID) [PMID 21888893, 35271311]; CBX3 (IntAct/BioGRID) [PMID 21888893, 34079125]; CBX5 (IntAct/BioGRID/HPRD) [PMID 12411497, 15882967, 19498464, 20011120, 20562864].
SMARCA4 interacts with CCDC14 (BIND) [PMID 15035981, 15616580]; CCN2 (BIND) [PMID 15780937]; CCND2 (BIND) [PMID 15616580]; CCNE1 (BioGRID/HPRD) [PMID 9891079, 11085541]; CCNF (BioGRID) [PMID 36114006]; CD47 (BioGRID) [PMID 29463646]; CDC20 (BIND) [PMID 15780937]; CDC42 (HPRD) [PMID 14676191]; CDC5L (BioGRID) [PMID 20467437]; CDCA3 (BIND) [PMID 15616580]; CDK19 (BioGRID) [PMID 22668559]; CDK4 (BIND) [PMID 15616580]; CDK8 (BioGRID) [PMID 22668559]; CDKN1A (BIND) [PMID 15780937]; CDKN1B (BIND) [PMID 15616580]; CDKN2A (BioGRID) [PMID 19149898]; CDX2 (BioGRID) [PMID 19371634]; CDYL (BioGRID) [PMID 19061646]; CEBPA (BioGRID) [PMID 16452305]; CEBPB (BIND/BioGRID/HPRD) [PMID 10619021, 15616580, 17387179, 22242598]; CEP250 (BIND) [PMID 15616580]; CGAS (BIND) [PMID 15780937]; CHAF1A (BioGRID/HPRD) [PMID 12837248, 35831314]; CHD3 (IntAct/BioGRID) [PMID 28977666]; CHD4 (IntAct/BioGRID/HPRD) [PMID 11003653, 14530259, 16217013, 28977666, 32744500, 35271311 and 1 more].
SMARCA4 interacts with CHD7 (IntAct/DIP/BioGRID) [PMID 20130577, 21532573]; CHD8 (IntAct) [PMID 25894978]; CHFR (BioGRID) [PMID 22285184]; CHMP5 (IntAct/BioGRID/HPRD) [PMID 16730941]; CIC (BioGRID) [PMID 29844126]; CIITA (BioGRID) [PMID 12077331]; CIT (BioGRID) [PMID 31586073]; CITED2 (BIND) [PMID 15780937]; CLASP2 (BIND) [PMID 15035981, 15616580]; CLU (BIND) [PMID 15035981]; CNGB3 (BIND) [PMID 15035981]; CNR1 (BIND) [PMID 15780937]; COP1 (BIND) [PMID 15780937]; COPS5 (IntAct/BioGRID) [PMID 21145461]; CPNE1 (BIND) [PMID 15616580]; CPSF2 (BioGRID) [PMID 22939629]; CREB1 (BioGRID/HPRD) [PMID 16675956, 23671189]; CREBBP (BioGRID) [PMID 19448667, 35831314]; CSAG1 (IntAct) [PMID 32761762]; CSNK1A1 (BioGRID) [PMID 30177679]; CSNK1D (BioGRID) [PMID 30177679]; CSNK1E (BioGRID) [PMID 30177679]; CSNK2A1 (BIND/BioGRID) [PMID 15616580, 30177679]; CSNK2A2 (IntAct/BioGRID) [PMID 32707033]; CSRP1 (BIND) [PMID 15780937].
SMARCA4 interacts with CTCF (BioGRID) [PMID 30459231]; CTDSPL (BIND) [PMID 15035981, 15616580]; CTNNB1 (IntAct/DIP/BioGRID/HPRD) [PMID 11532957, 19571879, 29463646]; CTTN (BioGRID) [PMID 35271311]; CUL1 (BioGRID) [PMID 30177679]; CUL3 (IntAct/BioGRID) [PMID 21145461, 35563538]; CUL4A (BioGRID) [PMID 32235678]; CUL4B (BioGRID) [PMID 28225217]; CYFIP1 (HPRD) [PMID 14676191]; CYFIP2 (HPRD) [PMID 14676191]; CYP24A1 (BIND) [PMID 15616580]; CYP4A11 (BIND) [PMID 15780937]; DCN (BIND) [PMID 15616580]; DDIT3 (BioGRID) [PMID 30962207]; DDX11 (BIND) [PMID 15616580]; DDX5 (IntAct/BioGRID) [PMID 17011493, 30459231]; DEK (BioGRID) [PMID 35831314]; DEPDC1B (IntAct/BioGRID) [PMID 32203420]; DNALI1 (BIND) [PMID 15780937]; DOCK7 (HPRD) [PMID 14676191]; DOT1L (BioGRID) [PMID 35850772]; DPF1 (IntAct/BioGRID) [PMID 22334708, 24981860, 31043422, 33961781, 35271311]; DPF2 (IntAct/BioGRID) [PMID 20460684, 22334708, 23540691, 24981860, 26186194, 26344197 and 7 more]; DPF3 (IntAct/BioGRID) [PMID 18765789, 22334708, 24981860, 26186194, 26344197, 28514442 and 4 more]; E2F1 (IntAct/HPRD) [PMID 17255939, 34591642].
SMARCA4 interacts with E2F2 (BIND) [PMID 15780937]; E2F4 (BioGRID/HPRD) [PMID 17255939, 23082233]; E2F5 (HPRD) [PMID 17255939]; E2F6 (BioGRID/HPRD) [PMID 16565076, 23082233]; E4F1 (BioGRID) [PMID 33692124]; EBAG9 (BIND) [PMID 15035981]; EBNA1BP2 (BIND) [PMID 15780937]; EED (BioGRID) [PMID 24457600]; EEF1A1 (BIND) [PMID 15780937]; EFTUD2 (BioGRID) [PMID 28515276]; EIF6 (BIND) [PMID 15616580]; ENO2 (BIND) [PMID 15616580]; ENPP2 (BIND) [PMID 15035981]; EP300 (BioGRID) [PMID 19448667, 35831314]; EP400 (BioGRID) [PMID 26344197]; EPAS1 (BioGRID) [PMID 23275444]; EPB41L2 (BioGRID) [PMID 35831314]; EPHA3 (BIND) [PMID 15035981, 15616580]; ERC1 (BIND) [PMID 15616580]; ERCC6 (BioGRID) [PMID 26030138]; ERG (IntAct/BioGRID) [PMID 35140242]; ERGIC3 (BIND) [PMID 15616580]; ESR1 (BioGRID/HPRD) [PMID 9099865, 11003650]; ESR2 (BioGRID) [PMID 29509190]; ETS1 (IntAct/BioGRID) [PMID 35140242].
SMARCA4 interacts with ETS2 (BIND/HPRD) [PMID 12637547]; EWSR1 (BioGRID) [PMID 30962207]; EXT1 (BIND) [PMID 15035981]; EZH2 (BioGRID) [PMID 27634302, 28068325, 35210568, 36517590]; EZR (BIND) [PMID 15780937]; FAAH (BIND) [PMID 15780937]; FANCA (IntAct/BioGRID/HPRD) [PMID 11726552, 14499622]; FASLG (BIND) [PMID 15780937]; FBXO32 (BioGRID) [PMID 33462405]; FBXO6 (BioGRID) [PMID 22268729]; FBXW7 (BioGRID) [PMID 30177679, 33658012]; FGFR1 (BIND) [PMID 15035981]; FHIT (BIND) [PMID 15035981, 15616580]; FLI1 (BioGRID) [PMID 30962207]; FMO2 (BioGRID) [PMID 22242598]; FMR1 (IntAct) [PMID 31413325]; FOS (IntAct/BioGRID) [PMID 35140242]; FOXC1 (BioGRID) [PMID 34551306]; FOXE1 (BioGRID) [PMID 25609649]; FOXO1 (IntAct/BioGRID) [PMID 25609649]; FOXO3 (BIND) [PMID 15780937]; FOXP4 (BIND) [PMID 15780937]; FUS (BioGRID) [PMID 29884807, 30962207]; GABARAPL2 (IntAct) [PMID 20562859]; GAP43 (BIND) [PMID 15035981, 15616580].
SMARCA4 interacts with GAPDH (BIND) [PMID 15616580]; GATA1 (BioGRID) [PMID 11018012]; GATA2 (IntAct/BioGRID) [PMID 35140242]; GATA4 (BioGRID) [PMID 35182466]; GATAD2B (BioGRID) [PMID 35831314]; GJA1 (BIND) [PMID 15780937]; GJB1 (BIND) [PMID 15616580]; GLDC (BioGRID) [PMID 34244482]; GLI1 (IntAct/BioGRID) [PMID 25609649]; GLRA1 (IntAct) [PMID 12917342]; GMNN (BioGRID) [PMID 16024661]; GSG1 (BIND) [PMID 15616580]; GTF2A1 (HPRD) [PMID 11780067]; GTF2B (HPRD) [PMID 11780067]; GTF2E1 (HPRD) [PMID 11780067]; GTF2E2 (BIND/HPRD) [PMID 11780067, 15035981]; GTF2F1 (BioGRID/HPRD) [PMID 11780067, 35831314]; GTF2H4 (HPRD) [PMID 11780067]; GTF3C3 (BioGRID) [PMID 26344197]; H2AC20 (BIND) [PMID 15780937]; H2AC25 (BIND) [PMID 15780937]; H2AC6 (BIND) [PMID 15780937]; H2AX (IntAct/BioGRID) [PMID 16932743, 20224553, 24413084, 28242625]; H2AZ1 (BioGRID) [PMID 28242625, 35271311]; H2BC10 (BioGRID) [PMID 34079125].
SMARCA4 interacts with H2BC11 (BIND) [PMID 15780937]; H2BC13 (BIND) [PMID 15780937]; H2BC21 (BioGRID) [PMID 17274598, 35271311]; H2BC4 (BioGRID) [PMID 34079125]; H2BC6 (BioGRID) [PMID 34079125]; H2BC7 (BioGRID) [PMID 34079125]; H2BC8 (BioGRID) [PMID 34079125]; H3-3A (BIND/BioGRID/HPRD) [PMID 15616580, 36089195]; H3-3B (BIND/BioGRID/HPRD) [PMID 15616580, 36089195]; H3-4 (IntAct) [PMID 20224553]; H3C1 (BioGRID) [PMID 15616580, 20011120, 26527279, 34079125, 36089195]; H3C10 (BioGRID) [PMID 15616580, 20011120, 26527279, 34079125, 36089195]; H3C11 (BioGRID) [PMID 15616580, 20011120, 26527279, 34079125, 36089195]; H3C12 (BioGRID) [PMID 15616580, 20011120, 26527279, 34079125, 36089195]; H3C13 (BioGRID) [PMID 17274598]; H3C14 (BioGRID) [PMID 17274598]; H3C15 (BioGRID) [PMID 17274598]; H3C2 (BioGRID) [PMID 15616580, 20011120, 26527279, 34079125, 36089195]; H3C3 (BioGRID) [PMID 15616580, 20011120, 26527279, 34079125, 36089195]; H3C4 (BioGRID) [PMID 15616580, 20011120, 26527279, 34079125, 36089195]; H3C6 (BioGRID) [PMID 15616580, 20011120, 26527279, 34079125, 36089195]; H3C7 (BioGRID) [PMID 15616580, 20011120, 26527279, 34079125, 36089195]; H3C8 (BioGRID) [PMID 15616580, 20011120, 26527279, 34079125, 36089195]; H4C1 (BioGRID) [PMID 17274598, 30804502]; H4C11 (BioGRID) [PMID 17274598, 30804502].
SMARCA4 interacts with H4C12 (BioGRID) [PMID 17274598, 30804502]; H4C13 (BioGRID) [PMID 17274598, 30804502]; H4C14 (BioGRID) [PMID 17274598, 30804502]; H4C15 (BioGRID) [PMID 17274598, 30804502]; H4C16 (BioGRID) [PMID 17274598, 30804502]; H4C2 (BioGRID) [PMID 17274598, 30804502]; H4C3 (BioGRID) [PMID 17274598, 30804502]; H4C4 (BioGRID) [PMID 17274598, 30804502]; H4C5 (BioGRID) [PMID 17274598, 30804502]; H4C6 (BioGRID) [PMID 17274598, 30804502]; H4C8 (BioGRID) [PMID 17274598, 30804502]; H4C9 (BioGRID) [PMID 17274598, 30804502]; HDAC1 (IntAct/BioGRID/HPRD) [PMID 10944117, 11784859, 12192000, 17255939, 19081374, 20596014 and 1 more]; HDAC2 (IntAct/BioGRID/HPRD) [PMID 11238380, 11784859, 12192000, 14559996, 16800816, 17255939 and 4 more]; HDAC3 (BioGRID/HPRD) [PMID 10944117, 11013263, 16469706, 17255939, 19081374]; HDAC7 (BIND) [PMID 15616580]; HDAC9 (BioGRID) [PMID 20596014]; HDLBP (BioGRID) [PMID 36244648]; HERPUD1 (BIND) [PMID 15035981]; HESX1 (BIND) [PMID 15035981, 15616580]; HEY1 (BIND) [PMID 15035981]; HIF1A (BioGRID) [PMID 15347669]; HIF1AN (IntAct) [PMID 29426014]; HIRA (BioGRID) [PMID 23602572]; HLA-A (BIND) [PMID 15780937].
SMARCA4 interacts with HMGA1 (BioGRID) [PMID 35271311]; HMGB1 (BioGRID) [PMID 26344197]; HNF4A (IntAct/BioGRID) [PMID 35140242]; HNRNPA1L2 (IntAct/BioGRID) [PMID 30021884]; HNRNPA2B1 (IntAct/BioGRID) [PMID 30021884]; HNRNPC (BioGRID) [PMID 16217013, 35831314]; HOXC10 (BIND) [PMID 15616580]; HOXC8 (BIND) [PMID 15616580]; HSD17B7 (BIND) [PMID 15780937]; HSF1 (BioGRID/HPRD) [PMID 11486022, 20353823, 21079652]; HSF4 (BioGRID) [PMID 16552721]; HSP90B1 (BioGRID) [PMID 11726552]; HSPB1 (IntAct/BioGRID) [PMID 25277244]; HULC (BioGRID) [PMID 32572027]; IDH3B (BIND) [PMID 15616580]; IGFBP6 (BIND) [PMID 15616580]; IKBKE (IntAct) [PMID 17353931]; IKZF1 (BioGRID/HPRD) [PMID 10204490]; ING1 (BioGRID/HPRD) [PMID 11784859, 35831314]; IPO8 (BIND) [PMID 15616580]; IRF1 (BioGRID) [PMID 16195385]; ITGB3BP (BIND) [PMID 15780937]; ITPR3 (BIND) [PMID 15780937]; JPH2 (BIND) [PMID 15616580]; JUN (BIND/IntAct) [PMID 15780937, 25609649].
SMARCA4 interacts with JUNB (BioGRID) [PMID 9128241, 14673171]; KAT5 (HPRD) [PMID 17255939]; KCNAB1 (BIND) [PMID 15035981, 15616580]; KCNAB2 (BIND) [PMID 15780937]; KCTD20 (HPRD) [PMID 14676191]; KDM1A (IntAct) [PMID 28420882]; KDM5C (BioGRID) [PMID 30355451]; KDM6A (BioGRID) [PMID 22192413]; KIF14 (BioGRID) [PMID 31586073]; KIF20A (BioGRID) [PMID 31586073]; KLF1 (BioGRID) [PMID 11018012]; KLF4 (BioGRID) [PMID 20305087]; KPNA1 (BioGRID) [PMID 26496610]; KPNA2 (BioGRID) [PMID 20460684, 33961781, 35271311]; KPNA3 (BioGRID) [PMID 35271311]; KPNA5 (IntAct) [PMID 22810585]; KPNB1 (BioGRID) [PMID 35271311]; KRT6B (BIND) [PMID 15616580]; KRT8 (BIND) [PMID 15616580]; LAMA4 (BIND) [PMID 15780937]; LBX1 (HPRD) [PMID 11078522, 11988099, 17255939]; LGALS8 (BIND) [PMID 15780937]; LHX2 (IntAct/BioGRID) [PMID 35140242]; LHX4 (BIND/IntAct/BioGRID) [PMID 15780937, 35140242]; LIN28A (IntAct) [PMID 34816099].
SMARCA4 interacts with LMNB1 (BioGRID) [PMID 9128241]; LTF (BIND) [PMID 15035981, 15616580]; MACROH2A1 (BioGRID) [PMID 28242625]; MAML1 (IntAct/BioGRID) [PMID 23022380]; MAN1A2 (BIND) [PMID 15780937]; MANF (BIND) [PMID 15035981, 15616580]; MAP3K7 (BIND) [PMID 15780937]; MAPKAPK3 (BIND) [PMID 15035981, 15616580]; MARK4 (IntAct/BioGRID) [PMID 14676191]; MARS1 (BIND) [PMID 15616580]; MBD2 (BioGRID) [PMID 35831314]; MBD3 (BioGRID) [PMID 22196727, 35831314]; MCL1 (BIND) [PMID 15780937]; MCPH1 (BioGRID) [PMID 19525936]; MDC1 (BioGRID) [PMID 26344197]; MDFI (BIND) [PMID 15780937]; MDM2 (BIND/BioGRID) [PMID 15616580, 24583282]; ME1 (BIND) [PMID 15780937]; MECOM (BioGRID) [PMID 23858473]; MED1 (HPRD) [PMID 11780067]; MED17 (BioGRID/HPRD) [PMID 12154023, 22668559]; MED21 (HPRD) [PMID 11780067]; MED6 (BioGRID) [PMID 22668559]; MEN1 (BioGRID) [PMID 35850772]; METAP2 (BIND) [PMID 15616580].
SMARCA4 interacts with MKRN2 (BIND) [PMID 15035981, 15616580]; MLH1 (BIND) [PMID 15035981, 15616580]; MLLT1 (BioGRID) [PMID 35831314]; MME (BIND) [PMID 15035981, 15616580]; MOB3C (BioGRID) [PMID 37536630]; MPHOSPH6 (BIND/IntAct/HPRD) [PMID 15231747]; MRTFA (BioGRID) [PMID 17599918]; MTA2 (BioGRID) [PMID 35271311, 35831314]; MTCL1 (HPRD) [PMID 14676191]; MTO1 (BIND) [PMID 15780937]; MTUS1 (BIND) [PMID 15035981]; MYBBP1A (HPRD) [PMID 14676191]; MYBL2 (BIND) [PMID 15616580]; MYC (BIND/IntAct/BioGRID) [PMID 11839798, 14559996, 15035981, 17353931, 28205554, 29467282 and 3 more]; MYCN (BioGRID) [PMID 35013218]; MYEF2 (BioGRID) [PMID 15870273, 16424906]; MYO18A (BioGRID) [PMID 26344197]; MYOCD (BioGRID) [PMID 19342595]; MYOD1 (IntAct/BioGRID) [PMID 15870273, 20195544, 22068056, 35140242]; MYOG (BioGRID) [PMID 16424906]; NAA40 (BioGRID) [PMID 33916271]; NAB2 (BIND) [PMID 15616580]; NCL (BioGRID) [PMID 27049334]; NCOR1 (IntAct/BioGRID/HPRD) [PMID 11013263, 35831314]; NCOR2 (BIND/BioGRID/HPRD) [PMID 10944117, 15616580].
SMARCA4 interacts with NEIL3 (IntAct/BioGRID) [PMID 26496610]; NEUROD1 (BioGRID) [PMID 16024661]; NEUROG2 (BioGRID) [PMID 16024661]; NF1 (BioGRID) [PMID 15999204]; NFATC1 (IntAct/BioGRID) [PMID 25609649, 27637333]; NFATC2 (BioGRID) [PMID 27637333]; NFE2L2 (BioGRID) [PMID 16923960]; NFKBIA (BioGRID) [PMID 32912968]; NFS1 (BIND) [PMID 15616580]; NONO (BioGRID) [PMID 18042045, 20460684, 31815296]; NOP56 (BIND/BioGRID) [PMID 15616580, 26344197]; NOTCH1 (IntAct/BioGRID) [PMID 23022380]; NPC1 (BioGRID) [PMID 33144569]; NPM1 (IntAct/BioGRID) [PMID 14968112, 20460684]; NR1H2 (BioGRID) [PMID 15774904]; NR2C1 (BioGRID) [PMID 21670149]; NR2C2 (BioGRID) [PMID 30463901]; NR2E1 (IntAct) [PMID 28420882]; NR3C1 (IntAct/BioGRID/HPRD) [PMID 9128241, 9590696, 10688647, 12917342, 17387179, 28611094]; NR4A1 (BioGRID) [PMID 33087562]; NR4A2 (BioGRID) [PMID 17043312]; NR5A2 (BIND) [PMID 15780937]; NSD3 (BioGRID) [PMID 21555454]; NTRK1 (BioGRID) [PMID 25921289]; NTS (BIND) [PMID 15616580].
SMARCA4 interacts with NUCKS1 (BioGRID) [PMID 35271311, 35831314]; NUDCD1 (IntAct) [PMID 29021621]; NUMA1 (BioGRID) [PMID 35271311]; NUP43 (BioGRID) [PMID 37689310]; OBSL1 (BioGRID) [PMID 24711643]; OSTM1 (BIND) [PMID 15780937]; PABPN1 (IntAct/BioGRID) [PMID 11371506]; PALS2 (BioGRID/HPRD) [PMID 15231747]; PARD6A (BioGRID) [PMID 26496610]; PARP1 (BIND/DIP/BioGRID) [PMID 15780937, 20130577, 35271311]; PAX6 (IntAct/BioGRID/HPRD) [PMID 16675956, 35140242]; PBK (BIND) [PMID 15035981]; PBRM1 (IntAct/DIP/BioGRID/HPRD) [PMID 11078522, 11780067, 12368262, 15985610, 20130577, 22140357 and 8 more]; PBX1 (BioGRID) [PMID 15870273]; PDE10A (BIND) [PMID 15780937]; PELO (BioGRID) [PMID 26344197]; PENK (BIND) [PMID 15035981]; PEX19 (BIND) [PMID 15780937]; PFDN5 (BIND) [PMID 15616580]; PHB1 (BIND/DIP/BioGRID/HPRD) [PMID 12065415, 15141164]; PHF10 (IntAct/BioGRID) [PMID 22334708, 22939629, 24981860, 30962207, 31043422, 35271311 and 1 more]; PHIP (BioGRID) [PMID 29089422]; PI4KB (BIND) [PMID 15780937]; PIK3R1 (BioGRID) [PMID 26839216]; PINK1 (BIND) [PMID 15780937].
SMARCA4 interacts with PIP5K1A (BIND) [PMID 15780937]; PLCB1 (BIND) [PMID 15616580]; PLEKHA4 (BioGRID) [PMID 31091453]; PLPP3 (BIND) [PMID 15780937]; PML (BioGRID) [PMID 21360626]; PMS2 (BioGRID) [PMID 17148452]; PNMA1 (HPRD) [PMID 14676191]; PNMA2 (HPRD) [PMID 14676191]; POGZ (BIND) [PMID 15780937]; POLR1G (BioGRID) [PMID 34079125]; POLR2A (BioGRID/HPRD) [PMID 8895581, 9128241, 9845365, 11238380, 12154023, 15999204 and 2 more]; POLR3A (BioGRID) [PMID 26344197]; POLR3C (BioGRID) [PMID 26344197]; POLR3F (BioGRID) [PMID 26344197]; POPDC2 (BIND) [PMID 15035981, 15616580]; PPARG (IntAct/BioGRID/HPRD) [PMID 14701856]; PPP1R12A (BioGRID) [PMID 35831314]; PPP2CB (HPRD) [PMID 14676191]; PPP2R1A (HPRD) [PMID 14676191]; PRICKLE4 (BIND) [PMID 15780937]; PRKCI (HPRD) [PMID 14676191]; PRMT5 (BioGRID) [PMID 14559996, 20951943, 35831314]; PRP4K (BioGRID) [PMID 35831314]; PRPF40A (BioGRID) [PMID 35831314]; PSCA (BIND) [PMID 15035981].
SMARCA4 interacts with PSEN2 (BIND) [PMID 15780937]; PSMB4 (BIND) [PMID 15780937]; PSMD4 (BIND) [PMID 15780937]; PSME3 (BioGRID) [PMID 29934401]; PTEN (BioGRID) [PMID 31685992]; PTGDR (BioGRID) [PMID 23082233]; PTGS2 (BIND) [PMID 15780937]; PTPN1 (BIND) [PMID 15616580]; PTPRG (BIND) [PMID 15035981, 15616580]; PVT1 (BIND) [PMID 15035981]; PXK (BIND) [PMID 15035981, 15616580]; PYHIN1 (BioGRID) [PMID 28077445]; RAB3GAP2 (BioGRID) [PMID 35831314]; RAB5C (BioGRID) [PMID 26496610]; RABL6 (BioGRID) [PMID 35831314]; RAD18 (BioGRID) [PMID 31076518]; RAD54L (BIND) [PMID 15780937]; RAF1 (IntAct/BioGRID) [PMID 36244648, 37045861]; RAMP3 (HPRD) [PMID 14676191]; RAP1A (HPRD) [PMID 15207703]; RARA (BioGRID) [PMID 20460684]; RARB (BIND) [PMID 15035981, 15616580]; RASAL1 (BIND) [PMID 15616580]; RASSF1 (BioGRID) [PMID 28205554]; RB1 (BioGRID/HPRD) [PMID 7923370, 9128241, 10778858, 12434308, 15485920, 17666433 and 2 more].
SMARCA4 interacts with RBBP4 (BioGRID/HPRD) [PMID 11238380, 11784859, 35831314]; RBBP7 (BioGRID/HPRD) [PMID 11784859, 35831314]; RBL1 (BIND/BioGRID) [PMID 12434308, 15616580]; RBL2 (BioGRID) [PMID 12434308]; RBM15 (BioGRID) [PMID 17599918]; RBM25 (BioGRID) [PMID 35831314]; RBM39 (BIND) [PMID 15616580]; RBMS3 (BIND) [PMID 15035981, 15616580]; RBPJ (IntAct/BioGRID) [PMID 23022380, 36129980]; RBSN (BIND) [PMID 15035981, 15616580]; RCOR1 (IntAct/BioGRID) [PMID 12192000]; RCOR2 (IntAct) [PMID 28420882]; REEP5 (IntAct/BioGRID) [PMID 26496610]; RELB (IntAct/DIP/BioGRID/HPRD) [PMID 14743216]; REST (IntAct/BioGRID) [PMID 12192000, 17023429]; RFX5 (BIND) [PMID 15780937]; RFXAP (HPRD) [PMID 15781111]; RGS4 (BIND) [PMID 15780937]; RIOK1 (BIND) [PMID 15780937]; RNF2 (BioGRID) [PMID 24457600]; RNF41 (HPRD) [PMID 14676191]; RNGTT (BIND) [PMID 15780937]; RPL23A (BIND) [PMID 15035981, 15616580]; RPL39 (BIND) [PMID 15780937]; RPS6KA5 (IntAct/BioGRID) [PMID 20129940, 32707033].
SMARCA4 interacts with RRBP1 (IntAct/BioGRID) [PMID 30021884]; RRM2B (BIND) [PMID 15035981]; RUNX1 (BioGRID) [PMID 20506188, 28533407]; RXRA (BioGRID) [PMID 15774904]; RYBP (IntAct) [PMID 34316702]; S100A4 (BIND) [PMID 15780937]; SAMD13 (BIND) [PMID 15780937]; SAP18 (BioGRID) [PMID 35831314]; SAP30 (BioGRID/HPRD) [PMID 11784859, 35831314]; SCARA5 (BIND) [PMID 15035981]; SCARNA22 (BioGRID) [PMID 22751105]; SCHIP1 (BIND) [PMID 15035981, 15616580]; SCML2 (BioGRID) [PMID 31043422]; SCYL1 (BioGRID) [PMID 35831314]; SEC63 (BIND) [PMID 15780937]; SELENBP1 (BIND) [PMID 15780937]; SETD7 (BioGRID) [PMID 22403242]; SF3A1 (BioGRID/HPRD) [PMID 11013263, 35831314]; SF3B3 (BioGRID/HPRD) [PMID 11013263, 35831314]; SGK1 (BIND) [PMID 15780937]; SHC1 (BIND) [PMID 15780937]; SHQ1 (BIND) [PMID 15035981, 15616580]; SIK3 (IntAct/BioGRID) [PMID 32707033]; SIN3A (BioGRID/HPRD) [PMID 10944117, 11238380, 11784859, 14559996, 16800816, 17255939 and 2 more]; SIN3B (BioGRID) [PMID 14559996].
SMARCA4 interacts with SIRT6 (BioGRID) [PMID 34244565]; SIRT7 (BioGRID) [PMID 22586326]; SLC25A15 (HPRD) [PMID 16565076]; SLC2A5 (BIND) [PMID 15780937]; SLCO4A1 (BIND) [PMID 15616580]; SLFN11 (BioGRID) [PMID 33536335]; SLX4 (BioGRID) [PMID 37071664]; SMAD2 (BioGRID) [PMID 16751102, 18003620, 35831314]; SMAD3 (BioGRID) [PMID 18003620, 35831314]; SMARCA1 (BioGRID) [PMID 22939629]; SMARCA2 (DIP/BioGRID/HPRD) [PMID 9128241, 11078522, 12044884, 12837248, 14559996, 17255939 and 6 more]; SMARCA5 (BioGRID) [PMID 35831314]; SMARCAD1 (BioGRID) [PMID 21549307]; SMARCB1 (IntAct/DIP/BioGRID/HPRD) [PMID 8895581, 9128241, 9584200, 9744861, 9845365, 10078207 and 40 more]; SMARCC1 (IntAct/DIP/BioGRID/HPRD) [PMID 8895581, 9584200, 9845365, 9891079, 10078207, 11013263 and 34 more]; SMARCC2 (IntAct/DIP/BioGRID/HPRD) [PMID 8895581, 9584200, 9845365, 10078207, 11013263, 11078522 and 26 more]; SMARCD1 (IntAct/DIP/BioGRID/HPRD) [PMID 11078522, 11734557, 11780067, 12837248, 12917342, 14559996 and 18 more]; SMARCD2 (IntAct/DIP/BioGRID) [PMID 11780067, 12368262, 14559996, 20130577, 22939629, 24981860 and 6 more]; SMARCD3 (IntAct/DIP/BioGRID/HPRD) [PMID 14701856, 18765789, 20130577, 22068056, 22939629, 24981860 and 5 more]; SMARCE1 (IntAct/DIP/BioGRID/HPRD) [PMID 8895581, 9845365, 11003653, 11078522, 11734557, 11780067 and 25 more]; SMC3 (BioGRID) [PMID 26344197]; SNIP1 (IntAct/BioGRID) [PMID 15378006, 35945219]; SNRNP40 (BioGRID) [PMID 37689310]; SNRNP70 (BioGRID) [PMID 35831314]; SNRPF (BIND) [PMID 15616580].
SMARCA4 interacts with SNX27 (BIND) [PMID 15780937]; SNX3 (BIND) [PMID 15780937]; SOAT2 (BIND) [PMID 15616580]; SOX2 (IntAct/BioGRID) [PMID 28794006, 35140242]; SOX4 (BioGRID) [PMID 28205554]; SOX7 (IntAct) [PMID 35016035]; SOX9 (IntAct/BioGRID) [PMID 35140242]; SP1 (BIND/IntAct/BioGRID) [PMID 11018012, 12192045, 15317818, 15616580, 20969766]; SP7 (IntAct/BioGRID) [PMID 35140242]; SPAG4 (BIND) [PMID 15616580]; SPRR1A (BIND) [PMID 15780937]; SPTA1 (BioGRID) [PMID 16889989]; SRC (BIND) [PMID 15616580]; SRCAP (BioGRID) [PMID 35831314]; SRF (BioGRID) [PMID 17599918, 19342595]; SRGAP3 (IntAct) [PMID 12368262]; SS18 (IntAct/BioGRID/HPRD) [PMID 11734557, 14603256, 23540691, 24981860, 26186194, 26344197 and 5 more]; SS18L1 (BioGRID) [PMID 19081374, 24981860, 35271311]; SS18L2 (IntAct/BioGRID) [PMID 33961781, 35016035]; SSR3 (BIND) [PMID 15035981, 15616580]; SSRP1 (BioGRID) [PMID 35271311]; SSX2 (BioGRID) [PMID 24981860, 26186194, 26344197, 28514442, 29374058, 30962207 and 2 more]; SSX2B (BioGRID) [PMID 24981860, 26186194, 26344197, 28514442, 29374058, 30962207 and 2 more]; STAR (BIND) [PMID 15035981]; STAT1 (BioGRID) [PMID 16195385, 20353823, 21079652].
SMARCA4 interacts with STAT2 (BioGRID/HPRD) [PMID 12244326]; STAT3 (IntAct/BioGRID/HPRD) [PMID 15286705, 17255939]; STAT5A (BioGRID) [PMID 17387179]; STAU1 (BioGRID) [PMID 30948266]; STIP1 (BioGRID) [PMID 33239621]; STK11 (IntAct/BioGRID/HPRD) [PMID 11445556, 14676191, 28205554]; STK11IP (BioGRID) [PMID 24981860]; SUMO2 (BioGRID) [PMID 32786267]; SUPT16H (BioGRID/HPRD) [PMID 12837248, 35831314]; SUZ12 (BioGRID) [PMID 27634302, 35831314]; TADA3 (BIND) [PMID 15035981, 15616580]; TAF1 (HPRD) [PMID 11780067]; TAF10 (BioGRID) [PMID 17643375]; TAF15 (BioGRID) [PMID 30962207]; TAF9 (IntAct) [PMID 20195357]; TBX3 (BIND) [PMID 15616580]; TBX5 (BioGRID) [PMID 22192413, 35182466]; TBXT (IntAct/BioGRID) [PMID 35140242]; TENT4B (BioGRID) [PMID 26496610]; TERF2IP (BioGRID) [PMID 34079125]; TERT (IntAct/DIP) [PMID 19571879, 24550003]; TET2 (IntAct) [PMID 23353889]; TFEB (BIND) [PMID 15780937]; TGFBR2 (BIND) [PMID 15035981, 15616580]; TGM3 (BIND) [PMID 15616580].
SMARCA4 interacts with THRB (HPRD) [PMID 10944117]; TIPARP (BioGRID) [PMID 35439318]; TLE3 (BioGRID) [PMID 37689310]; TM4SF4 (BIND) [PMID 15035981, 15616580]; TMF1 (HPRD) [PMID 12044884]; TNF (BIND) [PMID 15780937]; TNFAIP3 (BIND) [PMID 15780937]; TNFRSF10B (BIND) [PMID 15035981]; TNFSF18 (BIND) [PMID 15780937]; TOP1 (BioGRID) [PMID 35271311]; TOP2A (IntAct/DIP/BioGRID) [PMID 23698369]; TOP2B (BioGRID/HPRD) [PMID 12837248, 22939629, 35831314]; TOPBP1 (BIND/BioGRID) [PMID 15035981, 15616580, 20571081]; TP53 (IntAct/BioGRID/HPRD) [PMID 11950834, 17666433, 18303029, 19448667, 21900401, 33476981]; TP53BP2 (BIND) [PMID 15780937]; TP53INP1 (BIND) [PMID 15035981]; TRAF5 (BIND) [PMID 15780937]; TRERF1 (BIND) [PMID 15780937]; TREX1 (BIND) [PMID 15035981, 15616580]; TRIM25 (BioGRID) [PMID 29117863]; TRIM28 (BioGRID/HPRD) [PMID 11013263, 20508149, 29955894, 35831314]; TRIM33 (IntAct/BioGRID) [PMID 20603019, 35831314]; TRIM55 (BIND) [PMID 15035981]; TRIM58 (BIND) [PMID 15780937]; TRIM67 (BioGRID) [PMID 36215168].
SMARCA4 interacts with TRMT6 (BIND) [PMID 15616580]; TTC3 (IntAct) [PMID 35914814]; TUBB (HPRD) [PMID 11780067]; TUBB3 (BioGRID) [PMID 35831314]; TUBB4B (BioGRID) [PMID 35831314]; TUFT1 (BIND) [PMID 15780937]; TXN (IntAct) [PMID 34237247]; UBE2O (IntAct) [PMID 19549727]; UBN1 (BioGRID) [PMID 23602572]; ULBP3 (BIND) [PMID 15780937]; UPF1 (BioGRID) [PMID 26344197]; UPF2 (BioGRID) [PMID 35831314]; UQCC1 (BIND) [PMID 15616580]; USF1 (BioGRID) [PMID 16195385]; USP24 (BioGRID) [PMID 33257797]; USP7 (BioGRID/HPRD) [PMID 14676191, 36243803]; USP9X (HPRD) [PMID 14676191]; VAPA (IntAct/BioGRID) [PMID 26496610]; VCAM1 (IntAct) [PMID 22623428]; VCP (BioGRID) [PMID 35831314]; VDR (HPRD) [PMID 12837248]; VHL (BIND) [PMID 15035981, 15616580]; VIRMA (BioGRID) [PMID 29507755]; VPS72 (BIND) [PMID 15780937]; WDR77 (IntAct/BioGRID) [PMID 20951943].
SMARCA4 interacts with WNK1 (BIND) [PMID 15616580]; WRNIP1 (BIND) [PMID 15780937]; WWOX (BioGRID) [PMID 24550385]; WWP2 (BioGRID) [PMID 31048545, 33961781]; XPC (BioGRID) [PMID 19740755]; XPR1 (BIND) [PMID 15780937]; XRCC6 (BioGRID) [PMID 30585729]; YAP1 (BioGRID) [PMID 25796446]; YWHAH (HPRD) [PMID 14676191]; YWHAZ (IntAct/HPRD) [PMID 14676191, 20129940]; ZBTB7A (BioGRID) [PMID 26446488]; ZEB1 (BioGRID) [PMID 20418909]; ZFAT (BIND) [PMID 15035981]; ZMIZ2 (BioGRID) [PMID 16051670]; ZMYND11 (BioGRID/HPRD) [PMID 16565076, 35705031]; ZMYND8 (BioGRID) [PMID 16565076]; ZNF330 (BioGRID) [PMID 34079125]; ZNF687 (BIND) [PMID 15780937]; ZRANB1 (BioGRID) [PMID 35944360].
SMARCA4 is in a complex with ACTB (IntAct/CORUM) [PMID 9843504, 9845365, 10884406, 11073988, 11078522, 11790558 and 11 more]; ACTG1 (CORUM) [PMID 11078522]; ACTL6A (IntAct/CORUM) [PMID 8895581, 9843504, 9845365, 10884406, 10943845, 11073988 and 20 more]; ACTL6B (IntAct/CORUM) [PMID 9843504, 9845365, 10884406, 11073988, 11078522, 11790558 and 9 more]; ARID1A (IntAct/CORUM) [PMID 9584200, 9843504, 9845365, 10884406, 10943845, 11073988 and 16 more]; ARID1B (IntAct/CORUM) [PMID 9843504, 9845365, 10884406, 11073988, 11078522, 11790558 and 8 more]; ARID2 (IntAct/CORUM) [PMID 8895581, 9843504, 9845365, 10884406, 11073988, 11078522 and 8 more]; ARID4B (CORUM) [PMID 11784859]; BAZ1B (CORUM) [PMID 12837248]; BCL7A (IntAct) [PMID 9843504, 9845365, 10884406, 11073988, 11790558, 12620226 and 7 more]; BCL7B (IntAct) [PMID 9843504, 9845365, 10884406, 11073988, 11790558, 12620226 and 7 more]; BCL7C (IntAct) [PMID 9843504, 9845365, 10884406, 11073988, 11790558, 12620226 and 7 more]; BICRA (IntAct) [PMID 9843504, 11790558, 12620226, 14681455, 23644491, 28408647 and 3 more]; BICRAL (IntAct) [PMID 9843504, 11790558, 12620226, 14681455, 23644491, 28408647 and 3 more]; BRCA1 (CORUM) [PMID 10943845]; BRD7 (IntAct/CORUM) [PMID 9843504, 9845365, 10884406, 11073988, 11790558, 12620226 and 5 more]; BRD9 (IntAct) [PMID 9843504, 11790558, 12620226, 14681455, 23644491, 28408647 and 3 more]; CARM1 (CORUM) [PMID 14729568]; CCNC (CORUM) [PMID 9710619]; CDK8 (CORUM) [PMID 9710619]; CHAF1A (CORUM) [PMID 12837248]; CHD4 (CORUM) [PMID 16217013]; CREBBP (CORUM) [PMID 9584200, 9710619, 16751102]; DPF1 (IntAct) [PMID 9843504, 9845365, 10884406, 11073988, 11790558, 12620226 and 5 more]; DPF2 (IntAct/CORUM) [PMID 9843504, 9845365, 10884406, 11073988, 11790558, 12620226 and 5 more].
SMARCA4 is in a complex with DPF3 (IntAct) [PMID 9843504, 9845365, 10884406, 11073988, 11790558, 12620226 and 5 more]; EP300 (CORUM) [PMID 9584200]; ERCC3 (CORUM) [PMID 9710619]; ETS2 (CORUM) [PMID 12637547]; GATAD2B (CORUM) [PMID 16217013]; GTF2B (CORUM) [PMID 9710619]; GTF2F1 (CORUM) [PMID 9710619]; GTF2H3 (CORUM) [PMID 9710619]; HDAC1 (CORUM) [PMID 10778858, 11784859, 16217013]; HDAC2 (CORUM) [PMID 11238380, 11784859, 14559996, 16217013]; HDAC3 (CORUM) [PMID 11013263]; HNRNPC (CORUM) [PMID 16217013]; ING1 (CORUM) [PMID 11784859]; KAT2B (CORUM) [PMID 9710619]; MBD2 (CORUM) [PMID 16217013]; MBD3 (CORUM) [PMID 16217013]; MED21 (CORUM) [PMID 9710619]; MLLT1 (CORUM) [PMID 12665591]; MTA2 (CORUM) [PMID 16217013]; NCOA3 (CORUM) [PMID 16751102]; NCOR1 (CORUM) [PMID 11013263]; PAG1 (CORUM) [PMID 21447565]; PBRM1 (IntAct/CORUM) [PMID 8895581, 9843504, 9845365, 10884406, 11073988, 11078522 and 8 more]; PHF10 (IntAct/CORUM) [PMID 9843504, 9845365, 10884406, 11073988, 11790558, 12620226 and 6 more]; POLR2A (CORUM) [PMID 9710619].
SMARCA4 is in a complex with PRMT5 (CORUM) [PMID 11238380, 14559996, 21447565]; PRMT7 (CORUM) [PMID 21447565]; RB1 (CORUM) [PMID 10778858]; RBBP4 (CORUM) [PMID 11238380, 11784859, 16217013]; RBBP7 (CORUM) [PMID 11784859]; SAP18 (CORUM) [PMID 11784859]; SAP30 (CORUM) [PMID 11784859]; SCYL1 (CORUM) [PMID 14729568]; SF3A1 (CORUM) [PMID 11013263]; SF3B3 (CORUM) [PMID 11013263]; SIN3A (CORUM) [PMID 11238380, 11784859, 14559996]; SMAD2 (CORUM) [PMID 11752591, 16751102, 17719560]; SMAD3 (CORUM) [PMID 11752591, 16751102, 17719560]; SMAD4 (CORUM) [PMID 11752591, 16751102, 17719560]; SMARCA2 (CORUM) [PMID 9710619, 10943845, 11073988, 11078522, 12837248, 21447565]; SMARCB1 (IntAct/CORUM) [PMID 8895581, 9584200, 9710619, 9843504, 9845365, 10884406 and 21 more]; SMARCC1 (IntAct/CORUM) [PMID 8895581, 9584200, 9843504, 9845365, 10884406, 10943845 and 24 more]; SMARCC2 (IntAct/CORUM) [PMID 8895581, 9584200, 9843504, 9845365, 10884406, 10943845 and 21 more]; SMARCD1 (IntAct/CORUM) [PMID 8895581, 9843504, 9845365, 10884406, 11073988, 11078522 and 19 more]; SMARCD2 (IntAct/CORUM) [PMID 9843504, 9845365, 10884406, 10943845, 11073988, 11238380 and 10 more]; SMARCD3 (IntAct/CORUM) [PMID 9843504, 9845365, 10884406, 11073988, 11238380, 11790558 and 6 more]; SMARCE1 (IntAct/CORUM) [PMID 8895581, 9843504, 9845365, 10884406, 10943845, 11073988 and 17 more]; SRCAP (CORUM) [PMID 11013263]; SS18 (IntAct) [PMID 9843504, 11790558, 12620226, 14681455, 23644491, 28408647 and 3 more]; SUPT16H (CORUM) [PMID 12837248].
SMARCA4 is in a complex with SUZ12 (CORUM) [PMID 21447565]; TOP2B (CORUM) [PMID 12837248]; TRIM28 (CORUM) [PMID 11013263]; TRIM33 (CORUM) [PMID 16751102]; VDR (CORUM) [PMID 12837248].